Organism: Homo sapiens
Source: ChEA3 tissue library, prostate
Content: genes co-expressed with the factor in samples of this tissue

Co-expressed genes (300):
CLCA2, PTHLH, AREG, GJB2, KRT6B, COL17A1, KRT6A, SERPINB5, EPGN, IL1A, FOLR3, TMEM40, FEZ1, PERP, CAPNS2, TMEM154, KRT16P6, LAMC2, LAMA3, S100A2, S100A14, NT5E, FGFBP1, CSTA, IVL,
PDCD1LG2, KRT16P5, GJB6, TGFA, CYP27B1, PLEK2, C1orf74, DEPDC7, SLC38A5, ANGPTL4, FERMT1, G0S2, CRCT1, GSDMC, SLC2A9, SLC31A2, RP1-52D1.1, HES2, CALML3, AC004231.7, KCTD11, SERPINE2, LIMA1, GSDME, BNC1,
AC004899.3, EREG, SOX15, ANXA8, UBE2WP1, CH507-42P11.2, IL20RB, S100A10, DAPP1, ASS1P5, LAMB3, RP13-313G19.2, SFN, KHSRPP1, BPGM, DSG3, SCEL, KRT17, BET1P1, GJB3, IFNK, RAC2, ANXA3, AC087499.5, A2ML1,
AC010095.6, GJB5, PHLDA1, CT62, MSMO1, ADGRF4, CERS3, HTR7, DSC3, SLC6A15, PCNPP3, PPP1R14C, RP11-571E6.1, SDC1, CTD-2350C19.5, RP11-438O11.1, AMIGO2, NIPAL4, VPS35P1, PPP1R2P5, IL18, CTD-2347I17.1, RP11-66B24.3, GNA15, ASS1P6,
TFPI2, RP11-804M7.2, RNF128, TGIF1P1, DNAJA1P5, F3, KRT31, RAP1GDS1, ARPC2, RP11-30M20.1, RP5-1068B5.1, DUSP7, CCNQP2, PPIAP22, NRG1, CCNQP3, PGF, ITGA6, FGF11, RP11-252C24.2, THUMPD3P1, RP6-191P20.3, CTB-158E9.2, WNT7A, DNM1P33,
RP1-28C20.1, RP11-96C23.12, CHTF8P1, RP4-724P12.1, RP11-392C20.1, SNAI2, PORCN, EIF3EP1, ITGB6, CAV2, BRWD1P1, KRT14, DSE, VTA1P2, STK17A, CCNQP1, ANP32BP3, GPR87, EFNB1, PTPRZ1, B3GNT2P1, RP11-572M11.2, NF1P12, ARL2BPP2, TP63,
ALDH7A1P3, RPS8P6, RP11-229A12.2, HSP90AB6P, CTC-235G5.2, PRPF38AP1, CPA4, POLD2P1, HNRNPA3P16, RP11-472F19.1, CYP4F9P, EEF1A1P27, GJB4, FLRT3, XTBD1P1, TUBB2A, CLMB, COP1P1, RP3-339A18.3, IPPKP1, ENTPD3, RP11-561N12.1, PES1P2, RPL21P13, RP11-136G2.1,
LPCAT2, RPL12P47, RP11-478H16.1, RP11-352B15.5, RPL7L1P12, MEMO1P3, THAP12P6, AK4P6, RP13-228J13.8, MTND5P10, AC079753.5, RPL21P6, HMGB1P12, CDC27P2, SUMO1P1, RP1-144F13.4, RP11-344L21.1, RPS23P7, SHC1P1, L1CAM, RPL19P14, HS6ST1P1, ME2P1, CTD-2538A21.1, CHCHD3P1,
EEF1B2P2, RP11-85G20.2, SPRR2D, C1DP2, RP11-166J22.1, MRM3P2, HSPE1P9, RGS20, RP11-440K22.1, TGM1, RP11-444B24.2, ETHE1, RPL4P3, RP11-267D19.2, RP11-538P18.1, DRC11, AC009263.2, TNS4, CYCSP48, RBMXP1, CTC-398G3.2, COX6CP10, RPSAP31, IL1RN, RP11-313E4.1,
ATP6V1E1P1, ATP5MC1P6, NPM1P2, B3GNT2, NUTF2P7, TNPO1P3, CKS1BP5, CDH3, MTHFD2P3, AC108039.1, RP11-114H23.3, CTD-2061E19.1, RP5-837J1.1, RP11-92C4.4, NLRP10, RP11-18B16.1, AC092569.2, AF131215.1, RP11-549B18.3, SACK1B, CTB-85P21.1, RPSAP25, SNRPCP8, HNRNPH1P2, RP1-319M7.2,
ARL6IP1P1, PPIL1P1, RP3-406A7.1, VDAC3P1, SLC25A5P8, KCTD9P2, RP3-352A20.1, HNRNPCP10, RAD23BP2, FSTL3, NPM1P43, RP11-97C18.1, NPM1P8, RP3-486I3.4, SNRPGP8, RP11-347C18.1, RP11-759L5.2, RP11-265G8.3, RP3-467N11.2, RTKN, MRPL2P1, RP1-146I3.1, GNAI2P1, EEF1A1P15, RP11-716A19.3,
RTTN, RANP5, RP3-417G15.1, ACTG1P21, RPS15AP25, EEF1A1P17, RP11-369G6.2, ZFYVE9P1, RPL30P14, AC068137.13, RPEP6, RPS19P1, KRT19, SEPTIN7P8, RP11-28P17.3, PSMC1P8, ALDOAP2, MSNP1, NUS1P4, RP11-543E8.2, AC079305.5, AC009413.2, NPM1P52, RP11-417L14.1, RP11-343B5.1

Transcription factor: ZBED2 (zinc finger BED-type containing 2)
